GO term: nuclear polyadenylation-dependent snRNA catabolic process
Species: Candida albicans SC5314
Database: Gene Ontology annotations
Description: The chemical reactions and pathways occurring in the nucleus and resulting in the breakdown of a small nuclear RNA (snRNA) molecule, initiated by the enzymatic addition of a sequence of adenylyl residues (polyadenylation) at the 3' end the target snRNA.
Identifier: GO:0071037
Parent terms: is a snRNA catabolic process; is a nuclear RNA surveillance
Aspect: biological process
Evidence codes: IBA biological aspect of ancestor

Genes annotated directly (2):
- CAALFM_C109790CA (TRAMP complex RNA-binding subunit): involved in, IBA
- RRP6 (exosome nuclease subunit): involved in, IBA
